Organism: Candida albicans SC5314
Source: Gene Ontology annotations
Aspect: biological process
Evidence codes: IEA electronic annotation; IMP mutant phenotype

Genes annotated directly (3):
- CAALFM_CR04560CA (multifunctional nuclease): acts upstream of or within, IEA
- HMI1 (ATP-dependent 3'-5' DNA helicase): acts upstream of or within, IMP PMID:17311590
- MGM1: acts upstream of or within, IMP PMID:30240789

Further genes annotated to more specific terms (7):
- CAALFM_C601550CA (DNA-directed DNA polymerase gamma)
- CAALFM_C602880WA (uncharacterized protein)
- CAALFM_C603260WA (RNA-DNA hybrid ribonuclease)
- CAALFM_CR04120CA (mismatch repair ATPase)
- GCF1 (Gcf1p)
- PIF1 (DNA helicase)
- RNH1 (Rnh1p)

GO term: mitochondrial DNA metabolic process
The chemical reactions and pathways involving mitochondrial DNA.
Identifier: GO:0032042
Synonyms: mitochondrial DNA metabolism; mtDNA metabolic process; mtDNA metabolism
Parent terms: is a DNA metabolic process
Child terms with annotated genes: mitochondrial DNA replication (5); mitochondrial DNA repair (2); DNA synthesis involved in mitochondrial DNA replication (1)
